# dehydrated hereditary stomatocytosis 1

Organism: Danio rerio
Source: Alliance of Genome Resources disease annotations
Evidence codes: IEA electronic annotation

A dehydrated hereditary stomatocytosis that has material basis in heterozygous mutation in the PIEZO1 gene on chromosome 16q24.3.

Associated genes (1):
- piezo1 (piezo type mechanosensitive ion channel component 1 (Er blood group)): implicated via orthology, IEA based on PIEZO1 (Hsa), Piezo1 (Mmu)

Identifier: DOID:0111576
Synonyms: dehydrated hereditary stomatocytosis 1 with or without pseudohyperkalemia and/or perinatal edema; Dehydrated Hereditary Stomatocytosis, Pseudohyperkalemia, and Perinatal Edema; DEHYDRATED HEREDITARY STOMATOCYTOSIS WITH OR WITHOUT PSEUDOHYPERKALEMIA AND/OR PERINATAL EDEMA; dehydrated hereditary stomatocytosis with or without pseudohyperkalemia and-or perinatal edema hemophagocytic lymphohistiocytosis; DHS1; familial pseudohyperkalemia 1, due to red cell leak
Parent terms: is a autosomal dominant disease; is a dehydrated hereditary stomatocytosis; is a Hyperkalemia; is a Hydrops Fetalis
